16643337-Table1
Homo sapiens, Harmonizome dataset GeneSigDB Published Gene Signatures

Study: PMID:16643337
Link: http://genesigdb.org/genesigdb/signaturedetail.jsp?signatureId=16643337-Table1
Set type: PubMedID
Association: gene-PubMedID associations by PubMedID of publication reporting gene signature
Measurement: association by data aggregation

Genes (14):
- DEFA6 (defensin alpha 6)
- DPEP1 (dipeptidase 1)
- RAB13 (RAB13, member RAS oncogene family)
- RACK1 (receptor for activated C kinase 1)
- DEFA5 (defensin alpha 5)
- CLIC1 (CLIC family member 1)
- SPARC (secreted protein acidic and cysteine rich)
- NPM1 (nucleophosmin 1)
- PSMC4 (proteasome 26S subunit, ATPase 4)
- GUCA2A (guanylate cyclase activator 2A)
- IGF2 (insulin like growth factor 2)
- PYGB (glycogen phosphorylase B)
- H19 (H19 imprinted maternally expressed transcript)
- RUNX2 (RUNX family transcription factor 2)
